Organism: Homo sapiens
Source: Enrichr library ARCHS4 TFs Coexp
Set type: genes whose expression correlates most with the named gene across public RNA-seq samples
Resource: http://amp.pharm.mssm.edu/archs4

Genes (299):
ZNF383, AICDA, ADGRD2, SOCS2, CATIP, CLN3, RPAIN, AC096775.2, MOGAT3, SLC25A35, TAS2R4, KIR3DX1, ZYG11A, C4orf36, IQCC, SLC52A1, CTC-539A10.7, PRSS57, RP11-3L10.3, ZNF382, GFOD2, AAMDC, PDE4C, CCDC200, PTPN7,
LRRC37A7P, DFFB, ZNF891, NDUFA3, SLC25A45, AL354828.2, STAG3L2, AL354828.1, ZNF556, METTL2B, ZBTB8B, TMEM192, FBXO16, HAP1, AMD1P4, WASHC2EP, CH17-8C20.5, C15orf61, RP11-588L15.1, SLC35E3, PTCD1, CEP41, RHEBP1, MED15P9, ZNF774,
ANKS4B, ARMH1, FAAP24, PUS1, RP11-503N18.5, IMMP1L, SLC36A2, MED18, RPL6P2, RP11-473P24.2, USE1, LGSN, RP11-586D19.1, F2RL3, ZNF506, KLHL26, PLA2G2C, HCAR1, RDH13, GTF2IRD2, VPS33A, SPECC1L-ADORA2A, AP006285.2, EFCAB6, RIPPLY3,
HERC2P5, LINC03042, ZNF829, AL023875.1, TTC16, ZNF527, RP11-209A2.1, PTGES3L, CENPBD1P, CHFR, RPL21P104, FAM221A, CTC-281F24.3, TRIM72, CABP4, ZNF273, HMGB1P39, SPACA6, PLIN5, CMB9-22P13.1, TAF8, POLR2J3, KCNG4, ZNF785, SCLY,
CHST12, ZNF445, ZNF839, RP11-617J18.1, CRYBB2P1, NAA38, ZNF716, LBHD1, QPCTL, ZNF599, EP400P1, C2orf81, ZNF264, CTD-2521M24.4, SELENOH, C1orf167, SPRYD4, FAM153CP, GRTP1, XKR9, ARFRP1, RPL5P8, TRMT10B, RP11-111M22.2, RP11-15G8.1,
CTD-3092A11.1, U2AF1L4, GTF2IP7, RP11-820K3.3, TCEANC, CFAP97D1, GUSBP5, CCDC142, IFT22, ZBTB25, PRXL2C, VENTX, RRP7BP, IZUMO2, YWHAQP5, RP5-961K14.2, C5AR2, MSH5, SLC27A5, LRMDA, AC013267.1, AP1S3, PKD1L2, SLC60A2, POLR3K,
TMEM220, SMIM31, ARSD, ZNF793, EID2B, RP11-347C12.3, TCEANC2, CA5A, DOCK11P1, ZNF283, ZNF850, DUSP19, ARHGEF39, ZNF70, LYPD5, CH17-60O17.11, GEMIN6, MPLKIP, GATAD1, RP11-231P20.2, ZNF713, LRRC75A, AP006285.1, NME6, AC012454.4,
COQ6, RASGRP3, ZC3H8, BCAS4, CCDC27, RP11-307A17.2, FMC1, MCMDC2, CICP27, SERF1A, ZDHHC24, C12orf43, ZNF969P, ZNF213, FAM216A, CCDC28B, RP11-730A19.5, PHLPP2, RP11-270M14.1, FRG1HP, PIGM, DMAC2L, SLC71A3P, FAM86B3P, MRPS33,
CCNB3P1, EXOSC6, DOCK8-AS1, LPO, CYLC2, GPALPP1, STOML1, NDUFV3, RP3-449O17.1, TLCD2, ZNF665, CCDC24, NKAP, TSLIG3C, AC004967.7, LINC02210, FTLP10, SCNM1, RP5-1000K24.2, C6orf141, RP11-927P21.7, INPP5B, CHRNB4, OPA3, CSF2RA,
RP11-570L14.1, XPNPEP3, ZNF442, NDUFA2, PLA2G4C, CARD14, HYPK, SLC16A10, TRIM73, SCAND2P, HMGN1P35, LRRC74B, ABCB9, SLC51A, SFXN2, CEACAM22P, ZNF169, AC110926.4, LIAS, PRR19, ERICH1, TMIGD2, TRIM68, PGBD4, ORAI2,
LINC00674, MRPS17P1, TERB1, ADRA1A, NPFFR1, COX4I1P1, RRN3P1, RP11-1348G14.1, TRAPPC2, LYL1, STAG3L3, TMEM116, RP11-252A24.2, ZNF101, AC156455.2, TMEM105, MTND4P30, FRMPD1, PIGP, TBX6, AL353898.1, TXNRD2, TMEM213, RNFT2, SUZ12P1,
PMS2P7, ZNF674, P2RX5-TAX1BP3, C2orf92, ZNF880, GRM6, TCTN2, AP4S1, HINFP, MYCBPAP, RP1-296G17.3, PDCD6IPP2, ACOXL, STPG1, COX18, LRRC36, RP11-286N22.8, RP11-1021N1.1, IGHVII-44-2D, COX20, CTB-134H23.3, CFAP92, TRAPPC5, SLC9A4

Gene set: ZNF747 human tf ARCHS4 coexpression
